Set: SCLC21H LUNG
Species: Homo sapiens
Database: Enrichr library Cancer Cell Line Encyclopedia
Set type: genes highly expressed in a cancer cell line relative to other lines
Resource: https://portals.broadinstitute.org/ccle/home

Genes (370):
SEPTIN3 ACSL6 ACTL6B ADAM22 ADCYAP1 ADD2 ADGRB3 ADGRV1 AGPAT4-IT1 AKAP14 AKAP8L ALPL ANGPTL7 ANKDD1A ANKRD13B ANKRD34C ANKS1A AP3B2 APOL4 ARC ARHGEF4 ARMCX4 ATOH7 ATP1A3 ATP6V1G2
BAALC-AS2 BARHL1 BRD2 BRSK2 BSN C3orf70 CA10 CACNA1A CACNA1B CADPS CAMK2B CAMKV CARD18 CBLN1 CCDC110 CCDC148 CCDC33 CCDC93 CCNI CCSER1 CDH24 CDK5R1 CDKAL1 CELF4 CELF5
CHD5 CHGA CHGB CKM CLDN5 CLVS2 CNGB3 CNTN1 CNTNAP2 COX6B2 CPLX1 CPLX2 CRMP1 CROCC CRTAM CSRNP3 CYYR1 DCC DCTN4 DCUN1D2 DCX DICER1-AS1 DISP2 DMRT1 DNAJC18
DOC2A DPP10 DPYSL5 DRD2 DSCAM DTNA DUSP26 DUSP8 EBF3 EGFEM1P ELAVL1 ELAVL2 ELAVL3 EMILIN3 EML6 EPHA8 ESYT3 EZH1 FAM131B FAM13C FAM149A FAM167A-AS1 FAM218A FAM43B FBLL1
FIMP1 FLJ35390 FOXG1 FSTL4 FUT1 FUT9 GABRB2 GALNT16 GAS2 GDAP1L1 GGACT GLS2 GLT1D1 GNAO1 GNG3 GNG8 GNMT GPR12 GPR153 GPR26 GRIA2 GRK4 GRM2 GRM4 GRPEL2
GTPBP1 HCN3 HECW2 HEPACAM2 HLF HMGCLL1 HRH3 HS3ST5 HTR3A IGSF21 IGSF9B INSM1 JPH4 KCND2 KCNH7 KCNJ4 KCNJ6 KCNK17 KCNK7 KCNT2 KCTD16 KIF1A KIF3A KIF5A KIF5C
KLC4 KLHL41 KLKB1 KMT2C KSR2 LARP1B LBX1-AS1 LDB3 LHFPL4 LHX8 LINC00589 LMO1 LOC100128288 LOC100129617 LOC100505483 LOC100505875 LOC100506075 LOC100506108 LOC100506548 LOC100506930 LOC100507043 LOC100507194 LOC100507322 LOC100507353 LOC100652791
LOC145663 LOC157627 LOC283588 LOC283731 LOC284440 LOC284578 LOC389023 LOC440132 LOC728052 LRRC7 LRRTM2 LZTS3 MAP6 MAPK8 MAPT MARK4 MAST1 MGC16703 MGC2889 MIAT MICU3 MINAR1 MIR7-3HG MKRN1 MLXIPL
MRAP2 MRNIP MTCL3 MTMR4 MTURN MYT1 MYT1L NAALADL1 NACAD NAPB NDRG4 NECAB2 NELFA NETO1 NEUROD1 NEUROD2 NEUROD6 NHLH1 NHLH2 NKAIN3 NKX2-1 NMNAT2 NOL4 NPW NRSN1
NRXN1 NRXN2 NSG1 NTNG2 OR51E1 PACRG PAK3 PAK5 PCDH8 PCDHA9 PCDHB4 PCNP PDE2A PDP2 PGAM2 PHF3 PLA2G3 PLPP7 POU4F2 PPEF2 PPFIA2 PPP1R17 PRELID3A PRKG2 PRPH
PTAR1 PWAR5 RAB3A RAB3C RAB6B RAPGEF4 RAPGEF6 RASGEF1C RBFOX3 RCOR2 REEP2 RGS11 RGS7BP RIC3 RIMBP2 RIMS4 RIPPLY2 RNF183 RPS6KL1 RSRC2 RTN1 RTN4R RUFY3 RUNDC3A RUNDC3B
SCAPER SCG3 SCGB1D1 SCGB1D2 SCGN SCN3B SCN8A SEMA6D SEZ6 SEZ6L SFTA3 SH2D3C SH3GL2 SHC2 SIX3 SLC12A1 SLC17A6 SLC24A2 SLC25A25 SLC25A27 SLC26A10P SLC6A15 SLC7A14 SLC8A2 SMTNL2
SNAP91 SNCB SNORA64 SNRNP48 SNTG2 SNX31 SOWAHA SPATA17 SRCIN1 SRPK1 SRRM4 SRSF12 ST18 STH STMN2 STMN4 STON2 STRIP1 STX1A SULT4A1 SYN1 SYN3 SYNGR4 SYNPR TAGLN3
TBC1D24 TCEAL7 TCP10L TESMIN TGFB3 THAP9 THSD7B TLCD3B TLK1 TMCC2 TMEM121B TMEM151B TMEM178A TMEM190 TMEM74 TMOD2 TNFRSF18 TNKS TNPO2 TPPP TPPP3 TSHR TTBK1 TTC9B TTLL10
UBN2 UNC13A UNC5A UNC79 UNC80 VN1R1 VPS37D VWDE WDR17 XKR6 ZBTB8B ZDHHC22 ZIC5 ZNF385C ZNF423 ZNF451 ZNF483 ZNF74 ZNF749 ZNF785
